dolichyl pyrophosphate Glc2Man9GlcNAc2 alpha-1,2-glucosyltransferase activity
Mus musculus, Gene Ontology annotations

Catalysis of the addition of the third glucose residue to the lipid-linked oligosaccharide precursor for N-linked glycosylation; the transfer of glucose from dolichyl phosphate glucose (Dol-P-Glc) on to the lipid-linked oligosaccharide Glc(2)Man(9)GlcNAc(2)-PP-Dol.

Identifier: GO:0106073
Parent terms: is a dolichyl-phosphate-glucose-glycolipid alpha-glucosyltransferase activity
Aspect: molecular function
Evidence codes: IBA biological aspect of ancestor; IEA electronic annotation; ISO sequence orthology; ISS sequence or structural similarity

Genes annotated directly (1):
- Alg10 (ALG10 alpha-1,2-glucosyltransferase): enables, IEA; ISS; IBA; ISO
